regulation of immune system process
Canis lupus familiaris, Gene Ontology annotations

Any process that modulates the frequency, rate, or extent of an immune system process.

Identifier: GO:0002682
Parent terms: is a regulation of biological process
Regulates: regulates immune system process
Child terms with annotated genes: regulation of antigen processing and presentation (7); regulation of tolerance induction (7); negative regulation of immune system process (268); positive regulation of immune system process (577); regulation of leukocyte migration (118); regulation of leukocyte activation (278); regulation of immune effector process (188); regulation of mature B cell apoptotic process (2); regulation of neutrophil apoptotic process (3); regulation of immune response (593); regulation of activation-induced cell death of T cells (2); regulation of hemopoiesis (173)
Aspect: biological process
Further genes annotated only to more specific terms: 893
Evidence codes: IBA biological aspect of ancestor; IEA electronic annotation

Genes annotated directly: involved in, IBA; IEA (5):
A0A8I3MEX4, CEACAM1, LOC119874625, PLAGL1, ZNF606

Genes annotated directly: involved in, IEA (28):
- BANK1 (B cell scaffold protein with ankyrin repeats 1)
- ZNF566 (zinc finger protein 566)
- ZNF619 (zinc finger protein 619)
- LOC100684878 (zinc finger protein 426)
- PLAGL2 (PLAG1 like zinc finger 2)
- CASP8 (caspase 8)
- ZNF391 (zinc finger protein 391)
- C5AR1 (complement C5a receptor 1)
- SIAE (sialic acid acetylesterase)
- A0A8I3MJY7
- LOC100685620 (alpha-1-acid glycoprotein 1)
- DNAJA3 (DnaJ heat shock protein family (Hsp40) member A3)
- IL2RA (interleukin 2 receptor subunit alpha)
- LOC102155336 (zinc finger protein 805)
- GGT1 (gamma-glutamyltransferase 1)
- ZNF772 (zinc finger protein 772)
- ZFP14 (ZFP14 zinc finger protein)
- DUSP10 (dual specificity phosphatase 10)
- PLAG1 (PLAG1 zinc finger)
- RAB7B (RAB7B, member RAS oncogene family)
- TLR3 (toll like receptor 3)
- ZNF789 (zinc finger protein 789)
- ISG15 (ISG15 ubiquitin like modifier)
- LOC102156679 (zinc finger protein 850-like)
- C5AR2 (complement C5a receptor 2)
- ZFP90 (ZFP90 zinc finger protein)
- THY1 (Thy-1 cell surface antigen)
- CD40LG (CD40 ligand)

Genes annotated directly: involved in, IBA (22):
- A0A8I3Q1J0
- A0A8I3S791
- BCL6B (BCL6B transcription repressor)
- HIC2 (HIC ZBTB transcriptional repressor 2)
- LOC100684414 (zinc finger protein 780A-like)
- LOC119870876 (zinc finger protein 134-like)
- LOC484559 (zinc finger protein 568)
- PATZ1 (POZ/BTB and AT hook containing zinc finger 1)
- ZBTB12 (zinc finger and BTB domain containing 12)
- ZBTB14 (zinc finger and BTB domain containing 14)
- ZBTB20 (zinc finger and BTB domain containing 20)
- ZBTB25 (zinc finger and BTB domain containing 25)
- ZBTB32 (zinc finger and BTB domain containing 32)
- ZBTB37 (zinc finger and BTB domain containing 37)
- ZBTB6 (zinc finger and BTB domain containing 6)
- ZKSCAN7 (zinc finger with KRAB and SCAN domains 7)
- ZNF182 (zinc finger protein 182)
- ZNF333 (zinc finger protein 333)
- ZNF554 (zinc finger protein 554)
- ZNF572 (zinc finger protein 572)
- ZNF648 (zinc finger protein 648)
- ZNF674 (zinc finger protein 674)
